# cellular response to bisphenol A (GO:1903926)

Organism: Mus musculus
Source: miEAA, GO Annotations indirect mature

microRNAs (21):
- mmu-miR-29a-3p
- mmu-miR-361-5p
- mmu-miR-126a-3p
- mmu-miR-759
- mmu-miR-7b-5p
- mmu-miR-541-5p
- mmu-miR-149-5p
- mmu-miR-370-3p
- mmu-miR-148b-3p
- mmu-miR-532-5p
- mmu-miR-3074-1-3p
- mmu-miR-148a-3p
- mmu-miR-143-3p
- mmu-miR-495-3p
- mmu-miR-29b-3p
- mmu-miR-152-3p
- mmu-miR-511-5p
- mmu-miR-26a-5p
- mmu-miR-340-5p
- mmu-miR-17-5p
- mmu-miR-9-5p
